# Activated T cell, Peripheral blood

Organism: Homo sapiens
Source: CellMarker 2.0
Tissue: Peripheral blood
Condition: normal

Marker genes (3):
- CD69 (CD69 molecule): experiment (PMID 32268080)
- PRF1 (perforin 1): experiment (PMID 32788748)
- CD3: experiment (PMID 32788748)

Cell Ontology: CL:0000084
Papers: A Targeted Multi-omic Analysis Approach Measures Protein Expression and Low-Abundance Transcripts on the Single-Cell Level. Cell reports 2020 (PMID 32268080) | Single-cell landscape of immunological responses in patients with COVID-19. Nature immunology 2020 (PMID 32788748)
